Organism: Mus musculus
Source: Gene Ontology annotations
Aspect: biological process
Further genes annotated only to more specific terms: 377
Evidence codes: IEA electronic annotation; IEP expression pattern; IGI genetic interaction; IMP mutant phenotype; ISO sequence orthology

Genes annotated directly (19):
- Ednra (endothelin receptor type A): involved in, ISO
- Ednrb (endothelin receptor type B): involved in, ISO; IEA
- Fgfr2 (fibroblast growth factor receptor 2): acts upstream of or within, IMP (regulates epithelial cell proliferation) PMID:17215304; IMP (regulates epithelial cell proliferation) PMID:18184727 | involved in, IEA
- Frs2 (fibroblast growth factor receptor substrate 2): acts upstream of or within, IMP (regulates epithelial cell proliferation) PMID:18184727
- Hes1 (hes family bHLH transcription factor 1): acts upstream of or within, IGI with Hes5 PMID:21300049; IGI with Hey1 PMID:21300049
- Hes5 (hes family bHLH transcription factor 5): acts upstream of or within, IGI with Hes1 PMID:21300049; IGI with Hey1 PMID:21300049
- Hey1 (hairy/enhancer-of-split related with YRPW motif 1): acts upstream of or within, IGI with Hes1 PMID:21300049; IGI with Hes5 PMID:21300049
- Hmgn1 (high mobility group nucleosomal binding domain 1): acts upstream of or within, IMP (regulates epithelial cell proliferation) PMID:16466397
- Notch1 (notch 1): acts upstream of or within, IMP (regulates epithelial cell proliferation) PMID:16107537
- Pgr (progesterone receptor): acts upstream of or within, IMP PMID:12897242
- Prkdc (protein kinase, DNA activated, catalytic polypeptide): involved in, IEA; ISO
- Serpinb5 (serine (or cysteine) peptidase inhibitor, clade B, member 5): acts upstream of or within, IMP (regulates epithelial cell proliferation) PMID:18593913
- Six1 (sine oculis-related homeobox 1): involved in, IMP PMID:19027001
- Six4 (sine oculis-related homeobox 4): involved in, IMP PMID:19027001
- Smad3 (SMAD family member 3): acts upstream of or within, IMP (regulates epithelial cell proliferation) PMID:12845704
- Smo (smoothened, frizzled class receptor): involved in, IEA
- Tacstd2 (tumor-associated calcium signal transducer 2): involved in, IEP PMID:22194864
- Tnf (tumor necrosis factor): involved in, IEA
- Uhrf1 (ubiquitin-like, containing PHD and RING finger domains, 1): involved in, IEA; ISO

GO term: regulation of epithelial cell proliferation
Any process that modulates the frequency, rate or extent of epithelial cell proliferation.
Identifier: GO:0050678
Parent terms: is a regulation of cell population proliferation
Regulates: regulates epithelial cell proliferation
Child terms with annotated genes: regulation of endothelial cell proliferation (143); regulation of keratinocyte proliferation (40); regulation of mammary gland epithelial cell proliferation (20); regulation of urothelial cell proliferation (1); positive regulation of epithelial cell proliferation (226); negative regulation of epithelial cell proliferation (154); regulation of epithelial cell proliferation involved in prostate gland development (11); regulation of type B pancreatic cell proliferation (13); regulation of synoviocyte proliferation (3); regulation of sebum secreting cell proliferation (1); regulation of cholangiocyte proliferation (6); regulation of granulosa cell proliferation (1); regulation of thyroid gland epithelial cell proliferation (1); regulation of acinar cell proliferation (1); regulation of hepatocyte proliferation (25); regulation of epithelial cell proliferation involved in lung morphogenesis (9); regulation of lens epithelial cell proliferation (2)
